Phenotype: larval odd neuron of the calyx
Species: Drosophila melanogaster
Database: FlyBase phenotype annotations (phenotypic class, or the anatomical structure affected)
Description: Neuron of the larval brain that forms postsynaptic terminals in the mushroom body calyx and presynaptic ones in the posterior inferior protocerebrum (CPM) (Larsen et al., 2006; Slater et al., 2015). It expresses odd skipped (Larsen et al., 2006) and it is cholinergic (Slater et al., 2015; Eichler et al., 2017). There are three of these cells per hemisphere, two extending contralaterally and one remaining ipsilateral (Slater et al., 2015).
Identifier: FBbt:00111631
Synonyms: larval Odd neuron of the calyx
Parent terms: is a supraesophageal ganglion neuron; is a larval mushroom body output neuron; is a primary interneuron; is a larval cholinergic neuron

Genes whose perturbation gives this phenotype (1):
- Dlic (Dynein light intermediate chain): Dlic<1157> (clone of cells) PMID:25653345
